# DG(20:4n6/0:0/20:4n3)

Organism: Homo sapiens
Source: Harmonizome dataset HMDB Metabolites of Enzymes
Set type: metabolite
Association: protein-metabolite associations by manual literature curation
Measurement: association by literature curation

Genes (108):
- LPL (lipoprotein lipase)
- PNPLA4 (patatin like domain 4, phospholipase and triacylglycerol lipase)
- GMIP (GEM interacting protein)
- LIPG (lipase G, endothelial type)
- PLCE1 (phospholipase C epsilon 1)
- PRKCB (protein kinase C beta)
- AGK (acylglycerol kinase)
- GAL3ST1 (galactose-3-O-sulfotransferase 1)
- CDS2 (CDP-diacylglycerol synthase 2)
- PRKD3 (protein kinase D3)
- DGKA (diacylglycerol kinase alpha)
- ROCK2 (Rho associated coiled-coil containing protein kinase 2)
- MYO9B (myosin IXB)
- ARHGAP45 (Rho GTPase activating protein 45)
- CDC42BPB (CDC42 binding protein kinase beta)
- RASGRP4 (RAS guanyl releasing protein 4)
- CIT (citron rho-interacting serine/threonine kinase)
- CEL (carboxyl ester lipase)
- PLCB4 (phospholipase C beta 4)
- PLCD4 (phospholipase C delta 4)
- AWAT2 (acyl-CoA wax alcohol acyltransferase 2)
- PRKCG (protein kinase C gamma)
- PLCB1 (phospholipase C beta 1)
- ARHGEF2 (Rho/Rac guanine nucleotide exchange factor 2)
- LIPC (lipase C, hepatic type)
- PCYT1A (phosphate cytidylyltransferase 1A, choline)
- PLCG2 (phospholipase C gamma 2)
- DGKB (diacylglycerol kinase beta)
- CDC42BPG (CDC42 binding protein kinase gamma)
- SGMS2 (sphingomyelin synthase 2)
- KSR1 (kinase suppressor of ras 1)
- CDIPT (CDP-diacylglycerol--inositol 3-phosphatidyltransferase)
- PNLIPRP3 (pancreatic lipase related protein 3)
- TRPC3 (transient receptor potential cation channel subfamily C member 3)
- TRPC6 (transient receptor potential cation channel subfamily C member 6)
- LIPF (lipase F, gastric type)
- MOGAT1 (monoacylglycerol O-acyltransferase 1)
- UNC13A (unc-13 homolog A)
- RAF1 (Raf-1 proto-oncogene, serine/threonine kinase)
- ARAF (A-Raf proto-oncogene, serine/threonine kinase)
- PLEKHM3 (pleckstrin homology domain containing M3)
- PITPNM1 (phosphatidylinositol transfer protein membrane associated 1)
- TRPC7 (transient receptor potential cation channel subfamily C member 7)
- RASGRP1 (RAS guanyl releasing protein 1)
- DAGLB (diacylglycerol lipase beta)
- ARHGAP29 (Rho GTPase activating protein 29)
- PNLIP (pancreatic lipase)
- MOGAT2 (monoacylglycerol O-acyltransferase 2)
- ARHGEF28 (Rho guanine nucleotide exchange factor 28)
- DGKK (diacylglycerol kinase kappa)
- PLCD3 (phospholipase C delta 3)
- PLCH1 (phospholipase C eta 1)
- PRKCI (protein kinase C iota)
- DGAT2L6 (diacylglycerol O-acyltransferase 2 like 6)
- PRKCE (protein kinase C epsilon)
- PNPLA2 (patatin like domain 2, triacylglycerol lipase)
- VAV3 (vav guanine nucleotide exchange factor 3)
- PLCB2 (phospholipase C beta 2)
- LIPE (lipase E, hormone sensitive type)
- PNLIPRP1 (pancreatic lipase related protein 1)
- PLCZ1 (phospholipase C zeta 1)
- PRKD1 (protein kinase D1)
- DGKQ (diacylglycerol kinase theta)
- PRKCD (protein kinase C delta)
- PLCG1 (phospholipase C gamma 1)
- PLPP2 (phospholipid phosphatase 2)
- PNLIPRP2 (pancreatic lipase related protein 2 (gene/pseudogene))
- PLCB3 (phospholipase C beta 3)
- UNC13B (unc-13 homolog B)
- STAC3 (SH3 and cysteine rich domain 3)
- PLCD1 (phospholipase C delta 1)
- CHPT1 (choline phosphotransferase 1)
- SLC27A1 (solute carrier family 27 member 1)
- DGKI (diacylglycerol kinase iota)
- PRKCH (protein kinase C eta)
- VAV2 (vav guanine nucleotide exchange factor 2)
- UNC13C (unc-13 homolog C)
- DGAT1 (diacylglycerol O-acyltransferase 1)
- RASGRP2 (RAS guanyl releasing protein 2)
- PRKCQ (protein kinase C theta)
- PLPP1 (phospholipid phosphatase 1)
- MOGAT3 (monoacylglycerol O-acyltransferase 3)
- PRKCA (protein kinase C alpha)
- AWAT1 (acyl-CoA wax alcohol acyltransferase 1)
- PRKCZ (protein kinase C zeta)
- TNS2 (tensin 2)
- AKAP13 (A-kinase anchoring protein 13)
- CDC42BPA (CDC42 binding protein kinase alpha)
- RASSF1 (Ras association domain family member 1)
- DGKD (diacylglycerol kinase delta)
- PNPLA3 (patatin like domain 3, 1-acylglycerol-3-phosphate O-acyltransferase)
- DGKH (diacylglycerol kinase eta)
- CDS1 (CDP-diacylglycerol synthase 1)
- DGAT2 (diacylglycerol O-acyltransferase 2)
- KSR2 (kinase suppressor of ras 2)
- PLCH2 (phospholipase C eta 2)
- PLEKHM1 (pleckstrin homology and RUN domain containing M1)
- DGKE (diacylglycerol kinase epsilon)
- DAGLA (diacylglycerol lipase alpha)
- PLPP3 (phospholipid phosphatase 3)
- SGMS1 (sphingomyelin synthase 1)
- DEF8 (differentially expressed in FDCP 8 homolog)
- BRAF (B-Raf proto-oncogene, serine/threonine kinase)
- PGS1 (phosphatidylglycerophosphate synthase 1)
- PRKD2 (protein kinase D2)
- RAPGEF2 (Rap guanine nucleotide exchange factor 2)
- ROCK1 (Rho associated coiled-coil containing protein kinase 1)
- DGKG (diacylglycerol kinase gamma)

Link: http://www.hmdb.ca/metabolites/HMDB56338
